Organism: Homo sapiens
Source: ChEA3, GTEx co-expression library
Content: the 300 genes whose expression follows the factor's most closely across GTEx samples

Co-expressed genes (300):
ZNF862, ZNF182, ZNF875, ZNF418, ZNF671, ZNF767P, ZNF419, ZNF780B, RBM10, ZNF776, RAD51-AS1, MARCHF9, ZNF814, PNISR, ZNF76, ZNF506, RGL2, DDX17, ZNF606, OSGEP, MZF1, POGZ, ZNF551, ZNF154, ZNF133,
AFG3L1P, RIC3, SNRNP70, TUBGCP6, LUC7L, ANKZF1, RHOT2, CHKB, SH2B1, CAPN10, TAFAZZIN, ING4, ZNF549, LINC01089, STX16, ZNF585B, CCNL2, PPOX, USP20, HINFP, ZNF439, CLK2, AP1G2, PBX2, RBM5,
SUPT7L, ZNF493, C10orf95-AS1, ZSCAN30, TSC1, ZNF248, CAPN10-DT, TRIM52, WDR59, WBP1, CIRBP, SRSF5, ZNF528, ZNF37BP, ZNF226, TIA1, SAFB2, ZNF83, MUTYH, E4F1, MTERF4, RXRB, MIGA2, MRNIP, PSMA3-AS1,
RBCK1, ZNF250, ACBD6, WDR6, NEIL1, MRPS25, DDX56, ZSCAN26, TMEM175, PAN2, USP21, AKAP8L, MSANTD2, EME2, AP4B1, DFFB, RBM39, ZNF605, SEC31B, ZBTB46, FCSK, ZNF135, LUC7L3, DPH7, MHENCR,
ZNF251, NSUN5P1, ZNF540, PPP1R3E, PRPF3, GIT2, RSRP1, DTX3, RBM6, NAA40, DEF8, NXF1, ATG4B, NPIPB5, HARS2, YJU2B, CENATAC, CROCCP3, WDR33, ZNF75A, ZNF638, ZNF692, GOLGA8A, PRKRIP1, PCED1A,
PYGO2, UCKL1, SLC25A27, TPCN1, ING5, ATN1, SLC35E2B, SPG7, DMAP1, THOC1, EPM2AIP1, ZGLP1, ZNF32-AS1, ZNF140, TRMT9B, NEURL4, PLCG1, LENG8, ZNF793, MTERF2, ABCC10, MATCAP1, TNRC6B, PRR14, NPEPL1,
AHSA2P, BRICD5, HSF4, RING1, ZNF284, ZNF404, GRIPAP1, MAMDC4, VPS8, ZNF547, CPSF7, EZH1, PLA2G4B, ZNF274, AGK, GTF3C5, ZNF320, SFI1, PRANCR, KMT5C, DDX39B, ZMYM6, CRYGS, RBM4B, KMT5B,
LEMD2, CCDC93, BZW1, WDR73, CDK5RAP3, AGAP6, COG7, PCGF3, AKT2, PIDD1, CDK10, ZMIZ2, AMT, MAU2, NTN5, ZNF334, CABIN1, TNFRSF25, CTC1, DELE1, MDM4, WASH2P, L3MBTL1, CTBP1, ZNF417,
ZFP14, MIB2, MAPK8IP3, GGA2, NME3, ZNF589, CXXC1, INTS6L, TRMT10B, ZMAT1, KAT2A, ZNF276, SH3BP5-AS1, FLCN, TSC2, ZBED5, GIGYF1, TTC28-AS1, KCNC3, TRA2A, HECTD4, ZNF580, MXD4, FAM219B, ADCY10P1,
TAF1C, TOP3B, FAM13A-AS1, ZBTB25, SLC2A11, KAT8, RBM23, GPRASP1, EPOR, DMTF1, ZNF266, SYNE1, CDRT4, TTC14, CRELD1, LINC00665, PRKCZ-AS1, TMEM147-AS1, NKTR, CELF6, LRSAM1, ZNF781, NPDC1, OGT, IRF3,
ZNF517, KLHL3, SRRM2, ZNF335, ZNF785, DICER1-AS1, ZFAND2B, ZNF594, CLK1, TMEM259, UNKL, PCMTD2, MAX, CCDC57, ZNF177, ABCD4, ACIN1, CD2BP2, RPL32P3, VPS39, ZNF682, ANKS3, EOLA2-DT, GNB3, EXOC7,
OTUD5, PI4KB, PRPF39, KDM4B, SPOUT1, DDX5, N4BP2L2, PAXX, ZNF175, SELENOS, FAM193B, FAAP100, GLRX3, PAPOLG, SYNE4, USP49, CBFA2T2, CNOT3, GBA2, EXD3, EIF2S1, ULK3, ZPR1, MAN2C1, TRMU

Transcription factor: ZNF211 (zinc finger protein 211)
